Transcription factor: ZBTB39 (zinc finger and BTB domain containing 39)
Species: Homo sapiens
Database: ChEA3 tissue library, lymphatic
Content: genes co-expressed with the factor in samples of this tissue

Co-expressed genes (300):
UBE4B, RPRD2, EFL1P1, RP11-212P7.1, RP11-514O12.4, TMEM170B, AREL1, IGF1R, DSTYK, SETP5, EEF1A1P5, NIF3L1, EXD1, FOXK1, RAB3D, PRSS27, MIGA1, AC069368.3, KLHL2P1, PPP1R14D, LMTK2, ZNF106, ASB18, CCNJ, IL6R,
TMEM107, SLC36A1, RARB, NR2C2, CRIPTOP6, SPAST, SOS2, MTF1, CFAP157, GPR157, AC007040.11, DNM3, BTBD7, RNF24, AGBL3, ZBTB34, RPS7P11, REM2, PLPP2, ASB1, WDR37, MCEMP1, MPP4, GNPTAB, YIPF6,
CDC5L, PLEKHA3P1, BRWD3, PRMT3, RP11-177C12.1, UBAP2L, SLC49A4, RACK1, C1orf52, NPM1P14, NOL9, FSD2, PAFAH1B1, DNAJC13, USP32, ATP8A2P2, RPL7P32, ARHGAP35, TAGLN2P1, AEBP2, DKC1, POU2F1, ZMYM2, DORIP1, HNRNPA3P4,
MTND5P24, RP4-778K6.1, RABGGTB, CTC1, ERVFRD-3, WIZP1, KIF16B, AC005488.11, RP11-39C10.1, HIPK2, G6PC2, PGPEP1L, SYN3, MXRA5Y, RAB1C, RP11-488C13.1, RP11-438L7.3, ZNF286A, XXBAC-BCX360G3.2, XXBAC-BPG554J19.2, XXBAC-BPG541D20.6, AC007229.3, KRT8P48, ABC13-47656900H15.1, RPL5P4,
TRIM25, SYS1-DBNDD2, CAMK1D, ALG9, TAF1D, RP11-104G3.7, ZNF627, CTD-2554C21.1, RP11-290L1.4, SIAE, NUS1P1, CDSN, KPNA4, TRO, VN1R2, AP5B1, EMC3-AS1, AAK1, LIPN, ATP11C, HES7, RP11-47G11.2, TCEA1P4, RP11-701H24.9, CH17-64J14.4,
MYCBPAP, TCP11L2, RSPH4A, AGO4, CCDC27, AC006014.8, SCAND3, CCDC74BP1, CCAR1, KIF3A, ZC3HAV1, EIF4A2, PIKFYVE, KREMEN1, MAPK14, CTAGE15, IL10RB, MTNAP1, EXTL3, CIPC, AFF1, SORT1, C19orf48P, HRH4, FBXW2,
TESMIN, NPM1P33, AC005178.1, HBP1, ACP2, DENND11, FXNP1, SAP30L, CSKMT, MTND6P20, ANKRD34A, LPGAT1, CTB-31C7.3, RP11-19P22.6, GALK2, FOXO1, KRTAP19-9P, CBX1P5, VN1R68P, OR6C69P, CTD-3051L14.14, MAP3K2, RP11-468N14.12, GAPVD1, OR2N1P,
KB-1582A10.2, RP11-402P6.6, RP11-154D9.1, DNM1P47, RP11-100N3.2, ZNF197, HDAC4, MTCO1P2, RP11-552J9.1, ATXN1, UBXN7, UST, NDUFS7, AC139712.1, HPS6, RP1-300I2.3, MAVS, RP11-529A4.16, TPMTP1, IGLV1-36, XXBAC-BPG13B8.11, RP11-468N14.6, ZNF296, RPS26P30, GNL3,
AF196972.10, RP11-62L10.1, MTCO1P49, GNG10P1, RLIMP2, MTATP6P31, RAB31, CRKL, RP11-170L3.6, PLCE1P1, PDCL2P1, ZNF516, RP11-386D6.3, IGHVIII-26-1, RP11-338I24.1, RP11-360A9.3, SDR42E1P2, NDUFB2P1, CLASP1, OR2J4P, RANBP1, HOXD4, RP11-102D18.1, SCUBE2, RP11-280K24.6,
LNX2, CAPN7, SLC30A6, AVL9, PRR14L, KLHL11, CERK, PLPPR3, AC023347.2, UTP14C, SMYD4, ZNF518B, SCD5, TBL1X, RP11-182E14.1, TGFBR1, NOA1, RP11-175P13.3, PILRA, RP11-648O15.1, OR4A50P, IPO11, OR51P1P, RP3-416J7.1, RP11-404J24.1,
GS1-124K5.12, MTHFR, OR14J1, CDS2, BLTP3A, GNRHR2, RP11-401G5.1, AC000111.4, ZBTB7A, KLF7, LARP7P4, ZNF14, AC019185.3, SMIM1, CYP4A44P, EVI5, TLR8, TMEM213, ZBED4, ZNF699, FTLP19, RP1-90J4.3, HMGN2P26, RPL23A, UBAP2,
MTPAP, ATP6V0E1P4, HTT, FPR2, NIFKP4, POFUT4, RP4-775C13.3, TCAF1P1, TMC5, ZSCAN22, MRPL37P1, HSPD1P21, OR5AK4P, NAA50, CTD-2085J24.5, GAS2, FRG2HP, ADGRE1, INSYN2A, MTCO1P44, RP4-735N21.1, FOXF2, CTD-2207L17.1, RBMX, ABHD12B
